# negative regulation of snRNA transcription by RNA polymerase II

Organism: Macaca mulatta
Source: Gene Ontology annotations
Aspect: biological process
Evidence codes: IEA electronic annotation

Any process that stops, prevents or reduces the frequency, rate or extent of snRNA transcription mediated by RNA polymerase II.

Genes annotated directly (1):
- CC2D1A (coiled-coil and C2 domain containing 1A): involved in, IEA

Identifier: GO:1905381
Synonyms: down regulation of snRNA transcription from Pol II promoter; down regulation of snRNA transcription from RNA polymerase II promoter; down-regulation of snRNA transcription from Pol II promoter; down-regulation of snRNA transcription from RNA polymerase II promoter; downregulation of snRNA transcription from Pol II promoter; downregulation of snRNA transcription from RNA polymerase II promoter
Parent terms: is a negative regulation of transcription by RNA polymerase II; is a regulation of snRNA transcription by RNA polymerase II
Regulates: negatively regulates snRNA transcription by RNA polymerase II
